Organism: Homo sapiens
Source: Enrichr library Azimuth 2023
Set type: marker genes of a cell type
Resource: https://azimuth.hubmapconsortium.org/

Genes (9):
- AZIN2 (antizyme inhibitor 2)
- BX284613.2
- CCDST (cervical cancer associated DHX9 suppressive transcript)
- COL24A1 (collagen type XXIV alpha 1 chain)
- EPHA2 (EPH receptor A2)
- FCER1G (Fc epsilon receptor Ig)
- LINC01226 (long independently transcribed non-coding RNA 1226)
- NEGR1 (neuronal growth regulator 1)
- SORT1 (sortilin 1)

Set: Tonsil-L2-PDC Multiome
